Organism: Danio rerio
Source: FishEnrichr library GO Biological Process GeneRIF Predicted zscore
Set type: genes predicted for the term from their co-expression with genes already linked to it

Genes (59):
mboat4 avpr1ab fosab irf7 osr2 jdp2b pcdh15a twsg1a elovl5 ifng1 cyp19a1a ifng1r nphs1 gdnfa hcrt cyp21a2 dnaaf11 tlr1 tnfsf13b mul2 mtf1 pgr scube1 wt1a vegfaa
cxcl11.8 tnfrsf1a mstna fosl2 tgfb1a gadd45ba hsp70.3 sim1a crispld2 stat5a tcf21 galr2b ly86 hsp90aa1.2 tnfb egfra ponzr1 pth1b asic1a tnfa pmaip1 nr5a1a fgf23 xbp1 sdc4
fgf1a tfpi2 smad9 etv7 LOC100149700 pth4 aicda wasb egr1

Gene list: leukocyte chemotaxis (GO:0030595)
